Set: regulation of epinephrine secretion
Species: Homo sapiens
Database: Harmonizome dataset GO Biological Process Annotations 2015
Description: Any process that modulates the frequency, rate or extent of the regulated release of epinephrine. (Gene Ontology, GO_0014060)
Link: http://amigo.geneontology.org/amigo/term/GO:0014060
Set type: biological process

Genes (7):
CRH CRHR1 GCK ADRA2C ADRA2B CARTPT ADRA2A
